Gene set: abnormal cerebellum vermis morphology
Species: Mus musculus (genes given as human orthologs)
Database: Harmonizome dataset MPO Gene-Phenotype Associations
Description: any structural anomaly of the narrow medial zone between the two hemispheres of the cerebellum that is delimited by two longitudinal furrows; it may be continuous with the cerebellar hemispheres in some areas of the cerebellum, e.g., dorsally, or separated by deeper fissues in others (e.g., ventrally); it receives inputs from the spinocerebellar tracts which carry to the vermis information on the position and balance of the torso, and it sends projections to the fastigial nucleus of the cerebellum, which then sends output to the vestibular nuclei (Mammalian Phenotype Ontology, MP_0000864)
Link: http://www.informatics.jax.org/searches/Phat.cgi?id=MP:0000864
Set type: phenotype
Association: gene-phenotype associations from phenotyping studies of knockout mice
Measurement: association by various assays depending on phenotype

Genes (34):
- PAX6 (paired box 6)
- ZIC4 (Zic family zinc finger 4)
- NAPA (NSF attachment protein alpha)
- TOR1A (torsin family 1 member A)
- CERS1 (ceramide synthase 1)
- EN2 (engrailed homeobox 2)
- FOXB1 (forkhead box B1)
- SCYL1 (SCY1 like pseudokinase 1)
- EBF2 (EBF transcription factor 2)
- KCNJ6 (potassium inwardly rectifying channel subfamily J member 6)
- GABRB3 (gamma-aminobutyric acid type A receptor subunit beta3)
- AHI1 (Abelson helper integration site 1)
- TP53 (tumor protein p53)
- CEP290 (centrosomal protein 290)
- NPC1 (NPC intracellular cholesterol transporter 1)
- PAX5 (paired box 5)
- CACNA2D2 (calcium voltage-gated channel auxiliary subunit alpha2delta 2)
- MID1 (midline 1)
- TMEM67 (transmembrane protein 67)
- ATXN7 (ataxin 7)
- ARCN1 (archain 1 coat protein complex I subunit delta)
- MKS1 (MKS transition zone complex subunit 1)
- ERBB3 (erb-b2 receptor tyrosine kinase 3)
- ZIC1 (Zic family zinc finger 1)
- FGF17 (fibroblast growth factor 17)
- L1CAM (L1 cell adhesion molecule)
- MSX2 (msh homeobox 2)
- EN1 (engrailed homeobox 1)
- ZNF423 (zinc finger protein 423)
- WNT1 (Wnt family member 1)
- LMX1A (LIM homeobox transcription factor 1 alpha)
- FGFR1 (fibroblast growth factor receptor 1)
- CTNNA2 (catenin alpha 2)
- UNC5C (unc-5 netrin receptor C)
